Organism: Mus musculus
Source: Mouse Genome Informatics, Mammalian Phenotype annotations of single-gene genotypes

Genes whose perturbation gives this phenotype (40):
- Acsl4 (acyl-CoA synthetase long-chain family member 4): Acsl4<tm1Tty>/Acsl4<+> PMID:11409893
- Alas1 (aminolevulinic acid synthase 1): Alas1<em1(IMPC)Mbp>/Alas1<+>
- Atp11b (ATPase, class VI, type 11B): Atp11b<em1(IMPC)Tcp>/Atp11b<em1(IMPC)Tcp>
- Btg1 (BTG anti-proliferation factor 1): Btg1<em1(IMPC)Mbp>/Btg1<em1(IMPC)Mbp>
- Cdh5 (cadherin 5): Cdh5<tm1.1Ics>/Cdh5<tm1.1Ics> PMID:24858856
- Cdkn1b (cyclin dependent kinase inhibitor 1B): Cdkn1b<tm1Kin>/Cdkn1b<tm1Kin> PMID:8646779
- Chic2 (cysteine-rich hydrophobic domain 2): Chic2<tm1b(EUCOMM)Wtsi>/Chic2<+>
- Crabp1 (cellular retinoic acid binding protein I): Crabp1<tm1b(EUCOMM)Wtsi>/Crabp1<tm1b(EUCOMM)Wtsi>
- Dele1 (DAP3 binding cell death enhancer 1): Dele1<em2(IMPC)Ccpcz>/Dele1<em2(IMPC)Ccpcz>
- Disp3 (dispatched RND transporter family member 3): Disp3<em1(IMPC)Mbp>/Disp3<em1(IMPC)Mbp>
- Efcab5 (EF-hand calcium binding domain 5): Efcab5<em1(IMPC)Mbp>/Efcab5<em1(IMPC)Mbp>
- Entr1 (endosome associated trafficking regulator 1): Entr1<em1(IMPC)Mbp>/Entr1<em1(IMPC)Mbp>
- Fat3 (FAT atypical cadherin 3): Fat3<em1(IMPC)Ccpcz>/Fat3<em1(IMPC)Ccpcz>
- Fmo3 (flavin containing monooxygenase 3): Fmo3<em1(IMPC)Mbp>/Fmo3<em1(IMPC)Mbp>
- Foxo3 (forkhead box O3): Foxo3<tm1.1Rdp>/Foxo3<tm1.1Rdp> PMID:12855809
- Fsd2 (fibronectin type III and SPRY domain containing 2): Fsd2<em1(IMPC)Mbp>/Fsd2<em1(IMPC)Mbp>
- Gna15 (guanine nucleotide binding protein, alpha 15): Gna15<em1(IMPC)Mbp>/Gna15<em1(IMPC)Mbp>
- Gnptab (N-acetylglucosamine-1-phosphate transferase, alpha and beta subunits): Gnptab<em1(IMPC)Mbp>/Gnptab<+>
- Lamtor1 (late endosomal/lysosomal adaptor, MAPK and MTOR activator 1): Lamtor1<tm1b(KOMP)Wtsi>/Lamtor1<+>
- Maf (MAF bZIP transcription factor): Maf<em1(IMPC)Mbp>/Maf<+>
- Men1 (multiple endocrine neoplasia 1): Men1<tm1Zqw>/Men1<+> PMID:12819299
- Mllt10 (myeloid/lymphoid or mixed-lineage leukemia; translocated to, 10): Mllt10<em1(IMPC)Mbp>/Mllt10<+>
- Nnmt (nicotinamide N-methyltransferase): Nnmt<em1(IMPC)Mbp>/Nnmt<em1(IMPC)Mbp>
- Nol3 (nucleolar protein 3 (apoptosis repressor with CARD domain)): Nol3<em1(IMPC)Mbp>/Nol3<em1(IMPC)Mbp>
- Nr1h3 (nuclear receptor subfamily 1, group H, member 3): Nr1h3<tm1Djm>/Nr1h3<tm1Djm> PMID:19325005
- Or1e1c (olfactory receptor family 1 subfamily E member 1C): Or1e1c<em1(IMPC)Mbp>/Or1e1c<em1(IMPC)Mbp>
- Pdss1 (prenyl (solanesyl) diphosphate synthase, subunit 1): Pdss1<em1(IMPC)Mbp>/Pdss1<+>
- Pja1 (praja ring finger ubiquitin ligase 1): Pja1<em1(IMPC)Mbp>/Pja1<em1(IMPC)Mbp>
- Shank1 (SH3 and multiple ankyrin repeat domains 1): Shank1<em1(IMPC)Mbp>/Shank1<em1(IMPC)Mbp>
- Slitrk2 (SLIT and NTRK-like family, member 2): Slitrk2<em1(IMPC)Mbp>/Slitrk2<em1(IMPC)Mbp>
- Spata46 (spermatogenesis associated 46): Spata46<em1(IMPC)Mbp>/Spata46<em1(IMPC)Mbp>
- Spred3 (sprouty-related EVH1 domain containing 3): Spred3<em1(IMPC)Tcp>/Spred3<+>
- Spz1 (spermatogenic leucine zipper 1): Spz1<em1(IMPC)Mbp>/Spz1<em1(IMPC)Mbp>
- Star (steroidogenic acute regulatory protein): Star<tm1Klp>/Star<tm1Klp> PMID:10976923
- Tbl1xr1 (Tbl1x/y related 1): Tbl1xr1<tm1b(EUCOMM)Hmgu>/Tbl1xr1<+>
- Thoc6 (THO complex 6): Thoc6<em5(IMPC)Tcp>/Thoc6<+>
- Tiparp (TCDD-inducible poly(ADP-ribose) polymerase): Tiparp<Gt(ROSA)79Sor>/Tiparp<Gt(ROSA)79Sor> PMID:19056881
- Tph2 (tryptophan hydroxylase 2): Tph2<em1(IMPC)Mbp>/Tph2<em1(IMPC)Mbp>
- Wrn (Werner syndrome RecQ like helicase): Wrn<em1(IMPC)Ccpcz>/Wrn<em1(IMPC)Ccpcz>
- Xpo5 (exportin 5): Xpo5<em1(IMPC)Mbp>/Xpo5<+>

Further genes annotated to more specific terms (10):
Tial1, Amh, Hsd17b1, Inha, Mir505, Ddx20, Mcm9, Kit, Pcyt1b, Chst8

Phenotype: enlarged ovary
increased size of the female reproductive gland containing the germ cells
Identifier: MP:0004832
Synonyms: increased ovary size
Parent terms: is a abnormal ovary size; is a organomegaly
Child terms with annotated genes: ovary hyperplasia (5); increased ovary weight (5)
